GO term: negative regulation of citrulline biosynthetic process
Species: Gallus gallus
Database: Gene Ontology annotations
Description: Any process that stops, prevents or reduces the frequency, rate or extent of citrulline biosynthetic process.
Identifier: GO:1903249
Synonyms: down regulation of citrulline anabolism; down regulation of citrulline biosynthesis; down regulation of citrulline biosynthetic process; down regulation of citrulline formation; down regulation of citrulline synthesis; down-regulation of citrulline anabolism
Parent terms: is a negative regulation of small molecule metabolic process; is a regulation of citrulline biosynthetic process; is a negative regulation of amino acid biosynthetic process
Regulates: negatively regulates L-citrulline biosynthetic process
Aspect: biological process
Evidence codes: IEA electronic annotation

Genes annotated directly (1):
- ATP2B4 (ATPase plasma membrane Ca2+ transporting 4): involved in, IEA
